Organism: Macaca mulatta
Source: Gene Ontology annotations
Aspect: biological process
Evidence codes: IEA electronic annotation

Genes annotated directly (3):
- ZFPM1 (zinc finger protein, FOG family member 1): involved in, IEA
- RBFOX2 (RNA binding fox-1 homolog 2): involved in, IEA
- GATA1 (GATA binding protein 1): involved in, IEA

GO term: regulation of definitive erythrocyte differentiation
Any process that modulates the rate, frequency, or extent of definitive erythrocyte differentiation. Definitive erythrocyte differentiation occurs as part of the process of definitive hemopoiesis.
Identifier: GO:0010724
Synonyms: regulation of definitive erythropoiesis; regulation of definitive RBC differentiation; regulation of definitive red blood cell differentiation
Parent terms: is a regulation of erythrocyte differentiation
Regulates: regulates definitive erythrocyte differentiation
